GOBP_INTERLEUKIN_27_MEDIATED_SIGNALING_PATHWAY
Homo sapiens, MSigDB 2026.2.Hs, GO biological process

interleukin-27-mediated signaling pathway

Exact source: GO:0070106

Members (10):
- EBI3 (Epstein-Barr virus induced 3)
- OAS3 (2'-5'-oligoadenylate synthetase 3)
- IL27 (interleukin 27)
- OASL (2'-5'-oligoadenylate synthetase like)
- STAT1 (signal transducer and activator of transcription 1)
- IL27RA (interleukin 27 receptor subunit alpha)
- MX1 (MX dynamin like GTPase 1)
- OAS1 (2'-5'-oligoadenylate synthetase 1)
- IL6ST (interleukin 6 cytokine family signal transducer)
- OAS2 (2'-5'-oligoadenylate synthetase 2)
